Organism: Rattus norvegicus
Source: miEAA, GO Annotations indirect mature

microRNAs (1):
rno-miR-1-3p

microRNA set: positive regulation of oxidative stress-induced intrinsic apoptotic signaling pathway (GO:1902177)
